Organism: Homo sapiens
Source: Enrichr library BioPlex 2017
Set type: proteins that physically interact with the named protein or belong to its complex
Resource: http://bioplex.hms.harvard.edu/

Genes (11):
- CDK9 (cyclin dependent kinase 9)
- E4F1 (E4F transcription factor 1)
- H1-1 (H1.1 linker histone, cluster member)
- HEXIM1 (HEXIM P-TEFb complex subunit 1)
- HEXIM2 (HEXIM P-TEFb complex subunit 2)
- RPS8 (ribosomal protein S8)
- SART3 (spliceosome associated factor 3, U4/U6 recycling protein)
- SNRNP70 (small nuclear ribonucleoprotein U1 subunit 70)
- TRA2A (transformer 2 alpha homolog)
- ZC3H8 (zinc finger CCCH-type containing 8)
- ZCRB1 (zinc finger CCHC-type and RNA binding motif containing 1)

Gene list: LARP7
